Organism: Xenopus tropicalis
Source: Alliance of Genome Resources disease annotations
Evidence codes: IEA electronic annotation

Associated genes (1):
- armc9 (armadillo repeat containing 9): implicated via orthology, IEA based on ARMC9 (Hsa)

Disease: Joubert syndrome 30
A Joubert syndrome that has material basis in homozygous or compound heterozygous mutation in the ARMC9 gene on chromosome 2q37.
Identifier: DOID:0080275
Synonyms: ARMC9-RELATED CONDITION; ARMC9-RELATED DISORDERS; ARMC9-related Joubert syndrome; JBTS30
Parent terms: is a Joubert syndrome
